# autosomal dominant intellectual developmental disorder 60 with seizures

Organism: Xenopus laevis
Source: Alliance of Genome Resources disease annotations
Evidence codes: IEA electronic annotation

An autosomal dominant intellectual developmental disorder characterized by global developmental delay apparent in infancy, followed by onset of seizures in the first years of life that has material basis in heterozygous mutation in the AP2M1 gene on chromosome 3q27.

Associated genes (2):
- ap2m1.L (adaptor related protein complex 2 subunit mu 1 L homeolog): implicated via orthology, IEA based on AP2M1 (Hsa)
- ap2m1.S (adaptor related protein complex 2 subunit mu 1 S homeolog): implicated via orthology, IEA based on AP2M1 (Hsa)

Identifier: DOID:0061050
Synonyms: autosomal dominant intellectual developmental disorder 60; autosomal dominant mental retardation 60; autosomal dominant mental retardation 60 with seizures; intellectual developmental disorder 60 with seizures; MRD60
Parent terms: is a autosomal dominant intellectual developmental disorder; is a epilepsy
